Organism: Danio rerio
Source: Gene Ontology annotations
Aspect: biological process
Further genes annotated only to more specific terms: 1622
Evidence codes: IDA direct assay

Genes annotated directly (1):
- kctd15a (potassium channel tetramerization domain containing 15a): acts upstream of or within, IDA PMID:23382213

GO term: regulation of RNA biosynthetic process
Any process that modulates the frequency, rate or extent of RNA biosynthetic process.
Identifier: GO:2001141
Synonyms: regulation of RNA anabolism; regulation of RNA biosynthesis; regulation of RNA formation; regulation of RNA synthesis
Parent terms: is a regulation of macromolecule biosynthetic process; is a regulation of RNA metabolic process
Regulates: regulates RNA biosynthetic process
Child terms with annotated genes: regulation of DNA-templated transcription (1623); regulation of termination of DNA-templated transcription (2); negative regulation of RNA biosynthetic process (350); positive regulation of RNA biosynthetic process (511)
